Gene list: Tongue-fibroblast
Species: Homo sapiens
Database: Enrichr library Tabula Sapiens
Set type: marker genes of a cell type
Resource: https://tabula-sapiens-portal.ds.czbiohub.org/

Genes (100):
COL3A1 RPL27A MT-CO3 RPS2 LGALS1 RPL12 RPS15A RPL30 COL1A1 RPL37 RPL7A RPL37A RPS18 RPL6 RPL28 RPS23 PLA2G2A GSN DCN RPL36 RPL18A COL1A2 MT-CO2 RPL18 FTH1
MT-ND4 RPL9 RPS3 RPL35 IGFBP2 SOD2 FOS FOSB GPX3 RPS5 RPL41 RPS4X SPARCL1 RPL29 RPS19 MT-ND3 MT-ATP6 APOD MGP MT-ND2 RPL39 RPS11 MT-CO1 S100A6 RPS14
RPS8 FAU RPLP2 RPL21 ADH1B RPL3 HSPA1A RPL10A RACK1 ZFP36 RPS24 RPL35A RPS9 RPL34 CST3 RPL8 RPL19 MT-CYB EIF1 RPS13 RPS15 RPL11 B2M VIM RPLP1
EEF1A1 MT-ND1 RPS28 RPS6 RPL32 RPL13A RPS27A RPS27 RPS29 PTMA RPL5 MT-ND5 RPS21 IFITM3 JUN TPT1 MT1X MT2A JUND CEBPD C1R FTL RPL14 RPS16 IGFBP7
